negative regulation of fatty acid beta-oxidation
Canis lupus familiaris, Gene Ontology annotations

Any process that stops, prevents, or reduces the frequency, rate or extent of fatty acid beta-oxidation.

Identifier: GO:0031999
Synonyms: down regulation of fatty acid beta-oxidation; down-regulation of fatty acid beta-oxidation; downregulation of fatty acid beta-oxidation
Parent terms: is a regulation of fatty acid beta-oxidation; is a negative regulation of fatty acid oxidation; is a negative regulation of lipid catabolic process
Regulates: negatively regulates fatty acid beta-oxidation
Aspect: biological process
Evidence codes: IEA electronic annotation

Genes annotated directly (3):
- ACACB (acetyl-CoA carboxylase beta): involved in, IEA
- ETFBKMT (electron transfer flavoprotein subunit beta lysine methyltransferase): involved in, IEA
- PLIN5 (perilipin 5): involved in, IEA
